Organism: Homo sapiens
Source: Harmonizome dataset PFOCR Pathway Figure Associations 2024
Set type: pathway
Association: protein-pathway associations extracted from figures in published literature
Measurement: association by literature curation

Genes (12):
- EIF3A (eukaryotic translation initiation factor 3 subunit A)
- EIF4B (eukaryotic translation initiation factor 4B)
- EIF4EBP1 (eukaryotic translation initiation factor 4E binding protein 1)
- HDGFL3 (HDGF like 3)
- HMGN3 (high mobility group nucleosomal binding domain 3)
- LARP4 (La ribonucleoprotein 4)
- NASP (nuclear autoantigenic sperm protein)
- NCBP1 (nuclear cap binding protein subunit 1)
- PARN (poly(A)-specific ribonuclease)
- POM121C (POM121 transmembrane nucleoporin C)
- PRRC2C (proline rich coiled-coil 2C)
- SMARCC2 (SWI/SNF related BAF chromatin remodeling complex subunit C2)

Set: PMC11003747__SF3_2
I6pDel p-proteome network analysis (Pathway Figure Optical Character Recognition, )
Study: PMC11003747
Link: https://pfocr.wikipathways.org/figures/PMC11003747__SF3_2.html
